Hypospadias
Homo sapiens, Enrichr library PhenGenI Association 2021

Set type: genes mapped to variants associated with a trait
Resource: https://www.ncbi.nlm.nih.gov/gap/phegeni

Genes (34):
- FENDRR (FOXF1 adjacent non-coding developmental regulatory RNA)
- IRX6 (iroquois homeobox 6)
- ZFHX3 (zinc finger homeobox 3)
- GREM1 (gremlin 1, DAN family BMP antagonist)
- ADK (adenosine kinase)
- DNAH6 (dynein axonemal heavy chain 6)
- IRX5 (iroquois homeobox 5)
- EEFSEC (eukaryotic elongation factor, selenocysteine-tRNA specific)
- MARK2P11 (MARK2 pseudogene 11)
- HOXA3 (homeobox A3)
- EML4 (EMAP like 4)
- LOC285740
- MIR3686 (microRNA 3686)
- EYA1 (EYA transcriptional coactivator and phosphatase 1)
- DAAM2 (dishevelled associated activator of morphogenesis 2)
- EXOC3 (exocyst complex component 3)
- HMGN1P19 (high mobility group nucleosome binding domain 1 pseudogene 19)
- XKR9 (XK related 9)
- PDGFC (platelet derived growth factor C)
- TTC4P1 (tetratricopeptide repeat domain 4 pseudogene 1)
- E2F4P1 (E2F transcription factor 4 pseudogene 1)
- DGKK (diacylglycerol kinase kappa)
- LINC00917 (long independently transcribed non-coding RNA 917)
- FTH1P21 (ferritin heavy chain 1 pseudogene 21)
- HAAO (3-hydroxyanthranilate 3,4-dioxygenase)
- HOXA-AS2 (HOXA cluster antisense RNA 2)
- TAX1BP1 (Tax1 binding protein 1)
- DENND2B (DENN domain containing 2B)
- PKDCC (protein kinase domain containing, cytoplasmic)
- LINC00977 (long independently transcribed non-coding RNA 977)
- EBF1 (EBF transcription factor 1)
- CCDC59 (coiled-coil domain containing 59)
- KCNMA1 (potassium calcium-activated channel subfamily M alpha 1)
- HOXA4 (homeobox A4)
